Organism: Homo sapiens
Source: Harmonizome dataset GO Biological Process Annotations
Set type: biological process
Association: gene-biological process associations from curated gene annotations
Measurement: association by literature curation

Genes (8):
ABCA12, GPD1L, RANGRF, SNX33, STX3, STX4, SYNJ2BP, TNF

Gene set: positive regulation of protein localization to cell surface
Any process that activates or increases the frequency, rate or extent of protein localization to the cell surface. (Gene Ontology, GO_2000010)
Link: http://amigo.geneontology.org/amigo/term/GO:2000010
